Transcription factor: ZNF407 (zinc finger protein 407)
Species: Homo sapiens
Database: ChEA3 tissue library, skin
Content: genes co-expressed with the factor in samples of this tissue

Co-expressed genes (300):
RP11-629O1.4, RP1-196A12.1, CTC-412M14.5, NDUFB4P8, ABC8-43014700C16.1, AC074338.4, FAM204BP, NIFKP9, IL17C, RP11-420K14.6, HELQ, RP11-252I14.2, RP11-616K22.1, ZNF322P1, BRI3BPP1, HMGB1P24, GFM1, CNNM1, MED13P1, GTF2IP23, TTC21A, RP11-525G12.1, RPL5P4, CDK15, RP11-248C1.4,
TEX21P, OR7E35P, RP11-401L13.4, RP11-357G3.1, MT1DP, IGIP, RP11-689J19.1, NF1, ZNF335, RPP14, SP140L, RP11-369K16.1, ZNF34, AC007394.3, RPL36AP13, LINC01556, SYCP2, RP1-37M3.8, CTD-2370N5.3, PLK5, CTC-471F3.5, ANKRD36, TAF1A, RP11-681H10.1, TIMM23B,
OR7E24, HECTD4, AGAP4, CHD2, LAMTOR5P1, ZNF446, BIRC6, KMT2C, LRRFIP2, ZNF814, SYNE1, RP11-404P21.9, CENPC, NAIP, SMG1, SRSF11, MEMO1P3, ASH1L, MON2, RP11-124L9.2, NKTR, POLR1HASP, NOTCH2NLA, RP11-730B22.1, PIK3C3,
SPATA1, RUFY3, KDM4C, CHD6, TIGD1, NCOR1, CEP97, SEC24D, RIF1, UBR5, SLC5A3, KMT2A, SMG1P1, TTC14, DDX41, SMC5, AP000769.1, ANKRD36C, UNC80, SETX, HGF, CHD1, ATR, PRR14L, SCUBE3,
BOD1L1, SSH2, FNDC3A, MYRIP, UTRN, USP34, ZNF638, AKAP9, CCDC125, RP11-52B19.1, RP11-474D14.2, OVCH1, RIPOR2, TOGARAM1, SMG1P5, TBX18, CCDC57, NFAT5, HERC1, PCM1, THADA, SYNRG, SREK1, MED23, CPLANE1,
ZNF75BP, VPS13C, SMG1P3, AKT3, RP11-756A22.7, TRAPPC12, ERVW-1, GRIK2, SEC24B, RGPD5, ZNF251, CCDC144BP, ZBTB37, RALGAPA1, ATM, RPL23AP50, SPDYE16, OGT, TNRC6A, MYCBP2, ZBED6, PATE4, GOLGA8B, NR2C2, BPTF,
NIPBL, UGGT2, RPL7L1P10, MYO9A, B4GALNT2, PFN1P2, ELMO1, DDX17, FNBP4, RP11-111F5.5, AGAP7P, PCNX1, PGAM1P7, ZNF460, PGGT1B, RAB11FIP1P1, DNAAF9, TET2, UPRT, ARHGEF9, ZNF776, TPR, PTCD3, RP11-848G14.2, KDM5A,
STARD9, ZNF780B, C2CD3, SYTL2, PCID2, RP11-1023L17.1, AACSP1, GPATCH2L, MGA, AP004290.1, BLTP1, MDM4, ZSCAN29, RP11-848G14.5, RBM39, OR7E46P, HMBOX1, USP24, TFF2, DNHD1, SLC22A25, BRAF, NCOA2, GOLGB1, ZFC3H1,
UBR4, AKAP13, ZNF562, ARID1B, BAZ2B, SPG11, TSHZ2, ITPR2, KATNAL2, DYNC2H1, TEX9, BRWD1, TUT4, TANC2, RP11-484L7.2, DOCK4, ZEB2, SHROOM4, ZNF736, POLR2J3, DELE1, ERCC6L2, GNRH1, MYSM1, RP11-252A24.2,
TAS2R30, RP11-226E21.4, PHF14, RAPGEF6, NPIPB4, AL356585.1, AL356585.2, OSBPL11, AGAP10P, SMAD2, ZNF800, SCAF11, ZNF471, GOLGA2P11, SEPTIN7P5, VPS13D, ZNF280D, PKP4P1, HERC2P2, RNPC3, COA1, YTHDC2, MPV17L, ZNF621, GOLGA8A,
PPFIBP1, AGO3, C12orf76, PNISR, BTAF1, RBM5, ZZEF1, MACF1, GOLGA2P5, SLC35F5, ZNF506, ANKRD17, NSUN4, AC073333.1, FAM216A, ANKRD50, RBM33, ZNF670-ZNF695, HELZ, TRIM66, NPAP1, PPIP5K2, CREBRF, PARP8, CFLAR,
SFMBT2, ACP6, HELB, WDR27, ANKRD20A3P, CEP192, ENOSF1, ANKHD1, MBLAC2, UBN2, MYOM3, LRRC37A2, STK33, TBC1D24, AC008072.1, CLASP2, DPY19L3, WDR19, ERGIC2, SON, DENND4C, RP11-1305N21.3, WASH5P, DIS3, EZH1
